Brain_Godard03_239genes
Homo sapiens, GeneSigDB

SuppTable 1. List of genes separating tumor classes *The fraction q used in the False Discovery Rate method (Benjamini  Y. & Hochberg  Y. (1995). J R Stat Soc B  57  289-300) **In these tests only the FDR using the t-test yielded separating genes. ***The functional classification was determined by sorting according to the first classification supplied by Clontech. Clontech's gene classifications for BD Atlas (tm) Human Cancer 1.2 Array (Cat. #7851-1) were obtained from http://www.clontech.com/atlas/genelists/index.shtml ****Member of one of the 4 clusters used for class prediction; G5  G12  N505  N566

Tissue: Brain
Study organism: Human
Platform: Clontech_Atlas_13K
Source paper: PMID 14583454, TableS11

Genes (226):
ACAN, ACY1, ADA, ADCYAP1R1, ADD3, ADSL, AFF3, AHR, AIF1, AKAP1, AKAP12, AKT2, AKT3, AREG, ATM, BCL2L2, BMP2, BTG2, C5, CASP4, CASP9, CCNB1, CD200, CD302, CDC16,
CDH13, CDK18, CDK2AP1, CDK8, CDK9, CDKL5, CELSR2, CENPF, CHD3, CHI3L2, CHL1, CKS2, CLIP1, CLK3, CLPP, COL3A1, CRKL, CSE1L, CSF1R, CTNNA2, CTNNB1, CYFIP2, DAPK1, DSC1, DST,
EEF2, EIF3B, ERBB2, ERBB3, ERBB4, ERCC5, FASN, FASTK, FAU, FCGR2A, FCGR3B, FEZ1, FGF7, FGFR1, FGFR2, FGFR3, FLT1, FN1, GABBR1, GBP2, GDF15, GLG1, GLIPR1, GNA11, GNAI1,
GNAI3, GRK2, GRSF1, HDGF, HLA-DMA, HLA-DOA, HLA-DRA, HMMR, HSPG2, IFI27, IFI30, IFIT5, IFNGR2, IGFBP2, IGFBP3, IGFBP5, IL13, IL1RAP, ING1, INSIG1, IRF3, ITGA6, ITGA7, ITGA9, ITGB1,
ITGB7, ITSN1, KHSRP, KLF10, KLF6, KPNA3, KRT1, KRT7, L1CAM, LDHA, LIF, LRRC14, MAFG, MAP3K5, MAPK13, MAPK6, MAPK7, MCM2, MELK, MERTK, MMP14, MXD4, MYCN, MYL2, MYO9B,
NCAM1, NCOR2, NF2, NFKBIA, NME1, NME3, NME4, NOLC1, NOTCH1, NOTCH4, NT5E, NTF3, NTHL1, NTN3, NTRK2, NTRK3, NUMA1, OSMR, OSTF1, PASK, PCDH1, PCNA, PFDN5, PIK3R1, PIN1,
PKN1, PLPP3, PLXNB1, POU2F1, PPP2R5A, PRKDC, PRMT1, PTBP1, PTCH1, PTK2, PTPRS, RAC1, RAD51, RAN, RARG, RASSF7, RBL2, RBM6, RCC1, RFC2, RFX5, RHOA, RHOB, RND1, RND2,
RND3, RPL10, RPS6KA3, RPS9, RPSA, RXRB, S100A4, SEMA4D, SEPTIN2, SERPINB1, SFRP2, SFSWAP, SLK, SMG1, SMO, SOCS2, SOCS3, SORL1, SP100, SRPK2, SRRM2, STAM, STAT3, STK38, TDG,
TEK, TESK1, TFDP1, TFDP2, TGFB2, TIMP1, TIMP2, TIMP3, TJP1, TNR, TP53BP1, TRAF6, TRAM1, TUBA1B, TUBG1, TYROBP, UBE2A, VEGFA, VEGFB, VIM, WEE1, XPC, XRCC1, XRCC6, YWHAZ,
ZNF197
